Meningioma
Homo sapiens, miEAA, MNDR precursor

microRNAs (549):
hsa-mir-505, hsa-mir-1260a, hsa-mir-421, hsa-mir-520h, hsa-mir-3163, hsa-mir-922, hsa-mir-1233-1, hsa-mir-148a, hsa-mir-325, hsa-mir-642b, hsa-mir-138-1, hsa-mir-650, hsa-mir-592, hsa-mir-1275, hsa-mir-26a-1, hsa-mir-128-1, hsa-mir-1915, hsa-mir-15a, hsa-mir-181b-2, hsa-mir-29a, hsa-mir-1302-5, hsa-mir-203a, hsa-mir-369, hsa-mir-30a, hsa-mir-648,
hsa-mir-361, hsa-mir-152, hsa-mir-593, hsa-mir-199a-2, hsa-mir-378d-1, hsa-mir-548b, hsa-mir-320c-1, hsa-mir-621, hsa-mir-24-2, hsa-mir-331, hsa-mir-622, hsa-mir-514a-2, hsa-mir-1827, hsa-mir-935, hsa-mir-135a-1, hsa-mir-145, hsa-mir-3179-3, hsa-mir-449c, hsa-mir-378g, hsa-mir-495, hsa-mir-100, hsa-mir-378c, hsa-mir-596, hsa-let-7d, hsa-mir-1224,
hsa-mir-335, hsa-mir-519e, hsa-mir-18a, hsa-mir-1229, hsa-mir-497, hsa-mir-126, hsa-mir-766, hsa-mir-4257, hsa-mir-3940, hsa-mir-31, hsa-mir-488, hsa-mir-29c, hsa-mir-1302-6, hsa-mir-149, hsa-mir-494, hsa-mir-195, hsa-mir-337, hsa-mir-526b, hsa-mir-711, hsa-mir-542, hsa-mir-125a, hsa-mir-492, hsa-mir-10b, hsa-mir-381, hsa-mir-1293,
hsa-mir-377, hsa-mir-589, hsa-mir-222, hsa-let-7f-2, hsa-mir-765, hsa-mir-135b, hsa-mir-490, hsa-mir-520e, hsa-mir-1297, hsa-mir-617, hsa-mir-489, hsa-mir-296, hsa-mir-518c, hsa-mir-409, hsa-mir-513a-1, hsa-let-7b, hsa-let-7i, hsa-mir-527, hsa-mir-204, hsa-mir-507, hsa-mir-365b, hsa-mir-424, hsa-mir-7-2, hsa-mir-552, hsa-mir-551a,
hsa-mir-615, hsa-mir-500a, hsa-mir-302a, hsa-mir-450a-2, hsa-mir-92a-1, hsa-mir-513a-2, hsa-mir-941-4, hsa-mir-663a, hsa-mir-215, hsa-mir-339, hsa-mir-25, hsa-mir-30e, hsa-mir-524, hsa-mir-410, hsa-mir-378d-2, hsa-mir-3196, hsa-mir-450b, hsa-mir-26b, hsa-mir-574, hsa-mir-519d, hsa-mir-550a-1, hsa-mir-96, hsa-mir-103b-2, hsa-mir-124-1, hsa-mir-511,
hsa-mir-374b, hsa-mir-1225, hsa-mir-449b, hsa-mir-27b, hsa-mir-140, hsa-mir-484, hsa-mir-1302-8, hsa-mir-633, hsa-mir-32, hsa-mir-1234, hsa-mir-98, hsa-mir-1207, hsa-mir-125b-1, hsa-mir-20a, hsa-mir-181a-2, hsa-mir-129-2, hsa-mir-378h, hsa-mir-138-2, hsa-mir-151b, hsa-mir-760, hsa-mir-181a-1, hsa-mir-583, hsa-mir-518a-2, hsa-mir-1246, hsa-mir-509-2,
hsa-mir-19b-1, hsa-mir-655, hsa-mir-154, hsa-mir-515-1, hsa-mir-379, hsa-mir-520g, hsa-mir-550b-2, hsa-mir-548a-3, hsa-mir-26a-2, hsa-mir-187, hsa-mir-451b, hsa-mir-139, hsa-mir-758, hsa-mir-520b, hsa-mir-502, hsa-mir-133a-1, hsa-mir-99a, hsa-mir-214, hsa-mir-504, hsa-mir-188, hsa-mir-517c, hsa-mir-196b, hsa-mir-363, hsa-mir-550a-2, hsa-mir-510,
hsa-mir-564, hsa-mir-197, hsa-mir-519b, hsa-mir-143, hsa-mir-499a, hsa-mir-567, hsa-mir-636, hsa-mir-370, hsa-mir-675, hsa-mir-185, hsa-let-7e, hsa-mir-602, hsa-mir-545, hsa-mir-93, hsa-mir-517a, hsa-mir-24-1, hsa-mir-548a-1, hsa-mir-1285-1, hsa-mir-1302-3, hsa-mir-200c, hsa-mir-425, hsa-mir-135a-2, hsa-mir-1183, hsa-mir-718, hsa-mir-103b-1,
hsa-mir-433, hsa-mir-514a-1, hsa-mir-526a-2, hsa-mir-9-2, hsa-mir-659, hsa-mir-647, hsa-mir-330, hsa-mir-9-1, hsa-mir-92a-2, hsa-mir-605, hsa-mir-550a-3, hsa-mir-129-1, hsa-mir-518f, hsa-mir-141, hsa-mir-7-1, hsa-mir-133b, hsa-mir-23b, hsa-mir-373, hsa-mir-1258, hsa-mir-654, hsa-mir-512-2, hsa-mir-509-1, hsa-mir-500b, hsa-mir-101-2, hsa-mir-30c-1,
hsa-mir-520a, hsa-mir-658, hsa-mir-600, hsa-mir-1180, hsa-mir-1247, hsa-mir-371a, hsa-mir-1302-1, hsa-mir-652, hsa-mir-767, hsa-mir-885, hsa-mir-19b-2, hsa-mir-671, hsa-mir-206, hsa-mir-1179, hsa-mir-491, hsa-mir-146a, hsa-mir-328, hsa-mir-584, hsa-mir-101-1, hsa-mir-221, hsa-mir-1972-1, hsa-mir-3179-2, hsa-mir-218-1, hsa-mir-525, hsa-mir-3130-1,
hsa-mir-516a-2, hsa-mir-193b, hsa-mir-194-2, hsa-mir-625, hsa-mir-874, hsa-mir-1227, hsa-mir-1296, hsa-mir-769, hsa-mir-591, hsa-mir-196a-1, hsa-let-7c, hsa-let-7a-3, hsa-mir-518e, hsa-mir-320a, hsa-mir-571, hsa-mir-513c, hsa-mir-635, hsa-mir-661, hsa-mir-196a-2, hsa-let-7f-1, hsa-mir-708, hsa-mir-744, hsa-mir-22, hsa-mir-376a-1, hsa-mir-33b,
hsa-mir-19a, hsa-mir-544a, hsa-mir-181c, hsa-mir-190b, hsa-mir-520c, hsa-mir-217, hsa-mir-942, hsa-mir-522, hsa-mir-148b, hsa-mir-506, hsa-mir-216a, hsa-mir-320e, hsa-mir-107, hsa-mir-345, hsa-mir-302d, hsa-mir-378e, hsa-mir-16-2, hsa-mir-3186, hsa-mir-624, hsa-mir-1323, hsa-mir-15b, hsa-mir-629, hsa-mir-1228, hsa-mir-320b-1, hsa-mir-324,
hsa-mir-449a, hsa-mir-367, hsa-mir-130a, hsa-mir-34c, hsa-mir-300, hsa-mir-378a, hsa-mir-485, hsa-mir-548d-2, hsa-mir-493, hsa-let-7a-2, hsa-mir-646, hsa-mir-95, hsa-mir-181b-1, hsa-mir-151a, hsa-mir-106a, hsa-mir-320b-2, hsa-mir-521-1, hsa-mir-570, hsa-mir-106b, hsa-mir-3130-2, hsa-mir-516b-1, hsa-mir-34a, hsa-mir-211, hsa-mir-516b-2, hsa-mir-29b-1,
hsa-mir-191, hsa-mir-216b, hsa-mir-1231, hsa-mir-346, hsa-mir-3151, hsa-mir-1271, hsa-mir-205, hsa-mir-297, hsa-mir-1302-2, hsa-mir-192, hsa-mir-1-2, hsa-mir-610, hsa-mir-1-1, hsa-mir-2355, hsa-mir-103a-1, hsa-mir-1471, hsa-mir-378f, hsa-mir-144, hsa-mir-200a, hsa-mir-183, hsa-mir-503, hsa-mir-146b, hsa-mir-212, hsa-mir-105-1, hsa-mir-611,
hsa-mir-103a-2, hsa-mir-539, hsa-mir-638, hsa-mir-431, hsa-mir-1245a, hsa-mir-455, hsa-mir-598, hsa-mir-320d-1, hsa-mir-374a, hsa-mir-18b, hsa-mir-663b, hsa-mir-376b, hsa-mir-147a, hsa-mir-3663, hsa-mir-199a-1, hsa-mir-454, hsa-mir-17, hsa-mir-302c, hsa-mir-423, hsa-mir-627, hsa-mir-202, hsa-mir-16-1, hsa-mir-153-2, hsa-mir-519a-1, hsa-mir-382,
hsa-mir-1302-4, hsa-mir-519c, hsa-mir-378i, hsa-mir-521-2, hsa-mir-30c-2, hsa-mir-1266, hsa-mir-2110, hsa-mir-199b, hsa-mir-181d, hsa-let-7a-1, hsa-mir-599, hsa-mir-301a, hsa-mir-198, hsa-mir-550b-1, hsa-mir-136, hsa-mir-603, hsa-mir-595, hsa-mir-1469, hsa-mir-499b, hsa-mir-218-2, hsa-mir-1302-7, hsa-mir-1233-2, hsa-mir-7-3, hsa-mir-194-1, hsa-mir-561,
hsa-mir-320c-2, hsa-mir-487a, hsa-mir-616, hsa-mir-640, hsa-mir-326, hsa-mir-941-1, hsa-mir-641, hsa-mir-127, hsa-mir-1299, hsa-mir-302b, hsa-mir-223, hsa-mir-190a, hsa-mir-208a, hsa-mir-520f, hsa-mir-200b, hsa-mir-124-2, hsa-mir-33a, hsa-mir-938, hsa-mir-208b, hsa-mir-619, hsa-mir-302f, hsa-mir-520d, hsa-mir-628, hsa-mir-365a, hsa-mir-487b,
hsa-mir-99b, hsa-mir-1287, hsa-mir-1303, hsa-mir-23a, hsa-mir-320d-2, hsa-mir-630, hsa-mir-134, hsa-mir-1273c, hsa-mir-1322, hsa-mir-873, hsa-mir-155, hsa-mir-29b-2, hsa-mir-1301, hsa-mir-452, hsa-mir-20b, hsa-mir-27a, hsa-mir-662, hsa-mir-498, hsa-mir-450a-1, hsa-mir-577, hsa-mir-601, hsa-mir-1305, hsa-mir-1909, hsa-mir-4306, hsa-mir-548c,
hsa-mir-448, hsa-mir-362, hsa-mir-153-1, hsa-mir-130b, hsa-mir-532, hsa-mir-432, hsa-mir-372, hsa-mir-941-3, hsa-mir-514a-3, hsa-mir-1285-2, hsa-mir-933, hsa-mir-569, hsa-mir-590, hsa-mir-34b, hsa-mir-515-2, hsa-mir-193a, hsa-mir-642a, hsa-mir-340, hsa-mir-657, hsa-mir-544b, hsa-mir-518a-1, hsa-mir-105-2, hsa-mir-501, hsa-mir-486-1, hsa-mir-132,
hsa-mir-299, hsa-mir-664a, hsa-mir-122, hsa-mir-572, hsa-mir-1245b, hsa-mir-376c, hsa-mir-28, hsa-mir-224, hsa-mir-329-2, hsa-mir-429, hsa-mir-301b, hsa-mir-1236, hsa-mir-668, hsa-mir-182, hsa-mir-3179-1, hsa-mir-186, hsa-mir-509-3, hsa-mir-21, hsa-mir-2861, hsa-mir-30b, hsa-mir-3148, hsa-mir-383, hsa-mir-133a-2, hsa-mir-637, hsa-mir-411,
hsa-mir-557, hsa-mir-384, hsa-mir-548d-1, hsa-mir-944, hsa-mir-1202, hsa-mir-513b, hsa-mir-632, hsa-mir-612, hsa-mir-378b, hsa-mir-1256, hsa-mir-150, hsa-mir-376a-2, hsa-mir-9-3, hsa-mir-518b, hsa-mir-323a, hsa-mir-210, hsa-mir-483, hsa-mir-548a-2, hsa-mir-660, hsa-mir-614, hsa-mir-422a, hsa-mir-128-2, hsa-mir-30d, hsa-mir-329-1, hsa-mir-512-1,
hsa-mir-1290, hsa-mir-92b, hsa-mir-519a-2, hsa-mir-1184-1, hsa-mir-124-3, hsa-mir-523, hsa-mir-10a, hsa-mir-184, hsa-mir-338, hsa-mir-302e, hsa-mir-451a, hsa-mir-582, hsa-mir-1249, hsa-mir-516a-1, hsa-mir-125b-2, hsa-mir-1181, hsa-mir-323b, hsa-mir-1286, hsa-mir-142, hsa-mir-508, hsa-mir-147b, hsa-let-7g, hsa-mir-526a-1, hsa-mir-342
